Factor: SSU72 (SSU72 homolog, RNA polymerase II CTD phosphatase) (part 3 of 3)
Species: Homo sapiens
Database: GTRD 20.06
Method: at least one ChIP-seq meta-cluster of the factor in the promoter, -1000 to +100 bp from the transcription start site

Bound genes, continued:
ENSG00000248275, POFUT1, UBE2Z, KCNQ3, UMPS, TMEM70, IRF7, LOC729732, CIRSR, MIR4710, SORBS1, AC025437.4, RPPH1, DSCAML1, MRPL18, SINHCAF, ZNF350, ITGB1-DT, AL591167.1, ADGRL1-AS1, ENSG00000267395, VEZT, ENSG00000233352, ENSG00000257129, RNVU1-28,
RAB11FIP2, CCDC92, RPS13, C16orf86, PGAP4, HACD2, SET, CD300LG, PPIL1, SCN9A, PNKD, PPP1R8, RPS20P28, RPSAP31, CTC1, RAX, ZNF646, NRROS, ENSG00000237004, ENSG00000267737, RNU6-409P, AURKB, CCZ1B, COIL, RBM47,
ENSG00000263809, AC002310.4, PNMA8A, PPP2R5A, LARS1, ZRANB2, ELOVL1, H2AC11, MMP26, ENSG00000150526, UGDH-AS1, ZCCHC9, ENSG00000231703, STARD13, B9D1, ZNF418, AGBL4-AS1, CYP46A1, ZDHHC24, RWDD2B, ESRP2, GDF15, SETD5, HYOU1, PPP3CB-AS1,
ATP6V0A4, USP7, RPP30, ZNF672, EP400P1, DDIAS, LINC02093, CAPS2, CCDC174, MLLT10, DPY30, MTHFS, SCN8A, TSG101, FLT4, ADGRL3, LINC01549, TCEA1, FERMT2, DIRC3, TPBG, SRD5A3-AS1, TMEM237, ENSG00000231881, SPON1,
ELOVL4, PRPF38B, MIR4453HG, IER5, MYADM, ING1, ENSG00000165121, CRX, LOC124904795, INTS1, NPC2, SIT1, RNU7-35P, UBXN11, CSGALNACT1, BAALC, MRPL47, MORF4L2, ENSG00000250667, ENSG00000268400, RAPGEF5, ATL1, PCDH7, LIPT2, MAP2K4P1,
TOMM5, LINC01849, NRXN3, WDR62, S100A14, HNRNPUL1, S100PBP, NDUFV1-DT, PTK7, EXOC1, MIR146B, ESYT1, MIR4757, ENSG00000249572, PHACTR1, NHSL1, ISY1-RAB43, TFCP2, PDIA4, P3H2, ZNF438, ZNF444, ADAMTS1, DEPP1, SLC35A5,
AP001922.6, ENSG00000237945, PPHLN1, BLOC1S2, ACSL1, RBM8A, RSU1, TRPC4AP, SCN3A, NOL9, ANKRD26, MRPS17, ENSG00000283515, ARMH3, ENSG00000248795, CCAR2, SLC25A17, LSM12, PPP6R1, STMP1, FILIP1, ENSG00000273154, ENSG00000279983, TPD52L2, WTAP,
LINC02723, AP3B1, ABHD3, PSMD12, ERLIN1, LRP1B, GABRB3, PTK6, SLC38A1, CPT1A, ZNF845, AL645939.4, NDUFS2, LGR5, LOC124904153, OSBPL9, ENSG00000253507, LOC100128293, KBTBD11, ITPA, TRNAU1AP, RNF26, MFF, ENSG00000145075, B2M,
FBXL19-AS1, HTR5A, CCDC88A, IQGAP1, ANKRD27, BBS9, ATP2C1, UBL7, AC048341.2, ENSG00000254854, SUCLA2, ENSG00000278915, EXOSC2, AP1G2, MCTS2, GADD45GIP1, HSF1, VLDLR, ENSG00000236751, ENGASE, LINC03146, UBE2D3, ENSG00000272657, AC023300.1, AP002439.1,
TPST2, SLC17A6-DT, COA3, FABP5, CYB5R3, ARFRP1, TOM1L1, DYDC1, LZIC, ITGB4, ZNF143-AS1, VPS8, ENSG00000255835, BCL6B, AMBRA1, AMDHD2, AKAP9, ENSG00000253445, RNVU1-6, ENSG00000279289, AP001267.4, MIR3142HG, PXN-AS1, SLC7A11, SNHG31,
POLE4, SMIM14-DT, IDI2-AS1, LINC01623, ATF6, ENSG00000133961, CHMP1B, NCOA2, SLC29A1, MFHAS1, DPY19L3-DT, ENSG00000279698, PPP1R15B, BPTF, ATP2A2, AC024909.1, L3HYPDH, GRHL3, WDR86, STAG1-DT, GPS2, PHOSPHO1, CBLN3, LINC01091, RNA5SP373,
AL353708.3, ATP5F1D, ENSG00000256742, ATP6V0D1, TEX30, CDK10, C3orf49, MARCHF6-DT, CAPN13, AL035425.3, BUD23, AC026785.3, RNASET2, ENSG00000224441, PIEZO1, AC078850.2, AC142472.1, MRM3, EIF1AD, ABHD16A, SEMA6A-AS1, CHD9, LRATD2, ENSG00000183514, NDUFB3,
NLN, TRPC2, EZR, TINAGL1, FAM8A1, MARVELD3, SUGCT, SLC30A3, SAT1-DT, VEZF1, TMEM216, KIAA0513, GEMIN8, METTL2B, ENSG00000256028, SCN2A, RAPGEFL1, ENSG00000225511, STAT5A, SLCO2A1, NOP14, MYO9A, PROSER3, TMEM41B, LHPP,
TOGARAM1, ORC5, OPCML, SUCLA2-AS1, SCYL1, CXXC5, TXNDC17, NME3, ZDHHC1, DCK, TMEM168, SH2B1, GPR68, ENSG00000228709, ZDHHC17, MINPP1, CHP1, LANCL1, TAL1, RPS9, PEX11G, PLAC9, JARID2, AC020551.1, ENSG00000253603,
TOB2, ENSG00000232503, OARD1, EPCAM, LOC101929305, TATDN3, LYRM9, EMC1-AS1, JUND, CDK11B, TMC6, LINC00484, BCL2L14, MIR1302-3, LRFN4, YAF2, MIR367, LINC02955, PPAT, AL008718.2, AL023806.1, ZNF589, GPR199P, ENSG00000267416, HAGLR,
ASAP3, PTPN9, CD200, TENT5D, PSMD6, POP7, PTCHD4, C19orf53, ELAVL2, CAPN1, SIX5, CIDECP1, CLU, HYDIN, SEH1L, P2RY6, AC096745.2, KSR1, ATP8B1-AS1, SH2D4A, STARD7, PKIG, AC009720.1, ZNF66, AC107373.2,
FMN1, ENSG00000235084, UNC13C, SLC17A6, PYCR1, CFAP54, CDIP1, OBSCN, NPAS4, COL10A1, CTDSPL, ENSG00000272524, LOC105370047, ZNF860, SNRPN, CLMP, JTB-DT, SNRNP70, ZNF747, CA1, SYNE1, DUS3L, SULF2, STARD10, SEPTIN8,
FLJ33534, H2AC15, PVR, MED29, ATF6-DT, LINC02372, DPYSL2, BORCS8, BLMH, AL357054.4, ODF2L, RAD17, RIC3-DT, MPC2, ENSG00000204529, MTHFR, AKT3, PDE7B-AS1, MYO1B-AS1, TAFA2, BIVM, CSTF3-DT, MIR205HG, RCL1, SOX6,
DDX19A, MMEL1, MOB1B, PYCARD-AS1, B4GAT1, AC099343.2, CTNNBL1, SSX2IP, ENSG00000283201, TMCC1-DT, C19orf38, BROX, PROK2, TPGS2, MANCR, PIGB, ENSG00000244879, SGTB, LOC124904642, MDM2, AC100835.1, LINC01205, FANCD2, NDUFAF8, SLC52A2,
LOC101928253, B3GLCT, RYR2, FAM228B, ENSG00000225969, QSOX1, NELL1-AS1, TP53BP1, RNU5A-1, RN7SKP152, OR13A1, AC010761.5, YTHDC1, ARNT2-DT, AP2M1, ZNF296, SNAP29, NUTF2, SAE1, SLC4A3, CTAGE14P, ENSG00000215452, URGCP-MRPS24, DGKZ, ENSG00000213904,
ECPAS, UBQLN4, MIR567, PPIH, ENSG00000256407, SORT1, ZNF610, MCMBP, NR2C1, LINC01115, NDRG2, POLH, SMIM2-AS1, ENSG00000203497, RAB4A, RBM18, SELENOI, ARRDC3, STX18-AS1, ATP1B1, LRP4, CLDN14-AS1, SNAP25-AS1, ENSG00000224307, IGF2BP1,
NCLN, CAMK4, MIER1, CENPT, TSACC, ENSG00000248015, TTC41P, GLI4, LY75, AL157392.5, POFUT4, AMZ2, CDKN2C, SCAP, NDST1, CPEB1, HADHB, JRKL, AC005609.4, ENSG00000177822, C8orf48, MATN1, PRSS12, BAZ2B, GRIK5,
RAD52, PCBD2, ENSG00000232445, NAF1, ARSG, AC026191.1, WDR36, ARHGAP29, FECH, NUCKS1, ADGRL2, MMRN2, UTP14A, SERINC5, PRMT6, INTS14, SMARCD1, LDLRAD4, TMEM59, ACSF2, BIN3, ZNF687-AS1, SIPA1L3, CASC11, TRIM59-IFT80,
GNAI2, DGKB, EPCIP-AS1, AL391262.1, PAG1, ENSG00000279809, ATP8B1, ZNF816, PRMT9, AC128687.2, AL357314.1, EIF2B4, MAP3K12, SLC25A23, LOC124900243, METTL26, ENSG00000230731, ENSG00000257114, SLC2A6, PATL2, NUDT14, RNF185, MIR3681HG, DMD, WDR24,
OIP5, PEX3, KATNAL1, LIMCH1, USF1, GPX7, ZCCHC14, AMD1, RERGL, FRZB, CCT2, USP1, CAP1, DCDC1, AC100823.1, LOC101928499, AL158207.2, RPS2P46, UFM1, FLNB, EPPK1, SCLT1, OSGEP, ENSG00000271618, RPS17,
KTN1, LCK, OR10AF1P, H1-3, CD34, KLF11, SLC75A1, TRIM45, DIS3L2, TP53, TMCC3, GFM1, ZNF724, BANCR, ABHD2, GPAT4, AC068205.2, ENSG00000269859, BMS1P4-AGAP5, TCEAL9, ZMAT1, HACL1, ENSG00000248231, AC092941.2, ENSG00000260498,
ZC3HAV1, PLEKHG4, RNU6-1224P, PPEF1, EWSR1, LINC00339, MARCHF5, ASNS, SLC60A1, LHX4, GTPBP3, HADHA, KCTD20, ENSG00000273249, GLUD1P3, TJP1, LOC101929488, SAMD13, PPP1R35, FADS2, Z93930.2, C2orf80, H2BC13, DNAJB14, CDK17,
RNU1-75P, CNIH4, BCAR1, ZC3H15, BACE1, ZKSCAN2, ESCO2, HERPUD2, APBB3, ENSG00000255045, LEO1, RUBCN, SH3GL3, MRPL44, DAB2IP, MIR9-3HG, STX6, GMIP, DOCK9, MIR885, AC007036.3, FLOT2, KRTAP13-3, SP2, SENP7,
GAU1, CFAP298, MIR301B, MYBBP1A, PDAP1, DHX16, ZNF85, NDUFS7, WDR73, WDR89, CCNE1, AC003988.1, LOC124904695, LDHD, AC118755.2, RAB27A, RNASEH1-DT, TRIM28, PSMC3IP, HAGHL, QPRT, GORAB-AS1, KIAA0586, RNU6-513P, KRT15,
AQP4-AS1, ENSG00000249776, LINC03009, LGALSL, ENSG00000229666, SPICE1, TBX21, RANGAP1, RBPJ, C21orf91, OSTM1, PES1, ENSG00000280262, ALG5, MSMO1, PPIAP68, RBP1, RPS26, SKA1, CLPP, EIF2AK1, ENSG00000267334, IPO9, AGAP3, DNAH9,
ZBTB20, TLN2, LINC00472, PIK3R5-DT, ZNF281, ASF1B, C22orf15, DIDO1, UTRN, RGS16, QPCTL, MPHOSPH6, MIEF2, FNDC11, ENSG00000275448, DGKI, RTTN, IMPA2, JPT1, TCEANC, ATXN2, NCEH1, LINC00609, PPM1H, DAOA,
LDB3, ZNF18, CYRIB, ARMC10, ZSCAN31, ENSG00000254699, RAD9A, ZNF658, RIMS4, CDCA7, WIPF1, SSR3, HLA-K, AC064807.3, AC098934.4, ENSG00000280040, C9, LOC112268411, MKLN1, C6orf132, UQCC4, LINC02168, CASP6, ZNF671, PER1,
ENSG00000279048, PDE8A, BSDC1, POLR2B, MAGOH, FARP1, C5AR1, SEC22C, AC090970.2, ENSG00000231856, ENSG00000267699, DENND2B, ENSG00000268870, AL359710.1, MC1R, HYCC2, HDHD3, PMP22, AC010969.1, MSI2, DCAF15, ELP4, ALDOA, TAF5L, MUL1,
SLC10A3, AEBP2, TMEM258, PLTP, ZNF702P, EPN3, SART3, VIM, MSANTD2, VPS50, WIPF3, PAPSS2, LONP2, DOP1A, CSNK1A1, ENSG00000205534, RAB4B, PI4KB, SCN4B, GNG4, OGFOD1, CTU1, CCDC178, DBT, CHRM1-AS1,
TMEM169, CENPS, ITSN2, PSMD3, PEMT, RNF126, ING2-DT, ECHDC1, FRMD4A, ITFG1, AC087752.3, CPLANE2, ELOVL7, VEGFA, C4orf33, WEE2-AS1, PABPN1, ENSG00000223799, MGST1, H2AX, AC068987.2, ADGRE3, UPK3B, SEC16A, BARD1,
LINC01162, AF129408.1, LYSET, CCDC82, RNA5SP243, ENSG00000254427, PRIMPOL, ENSG00000187653, UBXN1, NBEAL1, NES, ENSG00000223768, ENSG00000278234, PLSCR4P1, ARPC5L, GNAT1, EHD1, RNF212, LINC01508, NTS, SYTL1, POLR3D, SOX12, PTPN21, LINC01144,
H2AZ2-DT, ETFRF1, ENSG00000244627, IREB2, CNTNAP2, ENSG00000237301, MIR4734, MYL12A, ARL13B, MAN2B1, ENSG00000254363, DNAJB11, WDR3, PITPNM2, LOC101927825, PREP, PSMD14, ISLR2, GATAD2A, STT3B, ZBTB1, FZD6, GMNN, AL132655.3, DCPH1,
ENSG00000242073, ITGB1BP2, ENSG00000235489, ENSG00000279840, RNA5SP240, EHD2, CIPC, ENSG00000279237, NUTM1, SOS1, MRPS10, XPO7, NT5C3A, LINC01322, LAMTOR5-AS1, ARIH1, HCP5, ASIC1, GPR37L1, VIRMA, MUC13, METTL27, LYPLAL1, ENSG00000257303, EP300,
MRPS22, ZNF106, EIF3G, PSME3IP1, CRACR2A, MCRIP2, AL162171.1, AP2B1, AC015908.4, NTMT1, AC245140.2, COL25A1, SLC4A8-AS1, PHF3, NDST3, ENSG00000272081, ALG3, GSDMD, RNU2-2, HLA-DMA, CARD19, DDX60L, ENSG00000279160, SMYD3, RPLP0P12,
JPH3, HCFC2, RBM11, QTGAL, TMEM250, PDLIM7, TBC1D10B, FLVCR1, CES5A, TNNT2, SKP1, USP16, NMB, KCNK2, RECQL, PIGG, MYOM2, CCDC33, APP, AUNIP, AC106799.1, C6orf89, MYC, ATP6V0D2, EXTL3,
CNTLN, VANGL2, OSBP2, PLS3, SNHG12, SDHAF2, GRID2, TRIO, FBXO21, SORL1, URI1, LINC02223, ENSG00000268784, GALE, NAGLU, NKAIN4, INTS6-AS1, LRRC8D, ENAH, SCN7A, CDO1, LOC124905134, ABT1, ROMO1, JDP2,
TEX264, ARNT2, ENSG00000237054, MACF1, ENSG00000226803, ZIC4, DLX4, AC093702.1, IFNAR1, TNFSF12-TNFSF13, AC025262.1, XRCC5, RIPK4, DSTYK, SELENOOLP, SMARCC2, SZT2, RIF1, NDUFB4, VKORC1, ATP6V0B, RNU5A-8P, NTAN1, VWA8, PCMTD2,
DALRD3, TNFRSF12A, HELB, USP54, CHRDL2, IRF2BP2, TNS2-AS1, CLIP1, ADAMTS16, ABCB9, NOL10, SNHG8, LINC00520, SACK1F, TRGV7, ENSG00000266302, ENSG00000234494, DVL3, OGFOD2, UCKL1, FLVCR2, HMGCS1, FIGN, MRPL15, GPN1,
SUGT1, ELF3, HPCAL1, ENSG00000234279, PPWD1, LETM2, TNS4, TTC38, TMEM175, NFE2L3, PRPF38A, COL25A1-DT, HPDL, LOC124909376, GLMP, OPA3, IQGAP2, RNFT2, ITPRIPL2, RNF187, POLD1, MIB1, CA11, ENSG00000144455, B4GALT6,
PUS7, COPB2, NUDT17, TSR3, AC116021.1, ZNF682, NSMF, ENSG00000228143, IMPACT, AL079343.1, SNRNP25, ACVR1, SYCE2, RBM12, NOX4, GLTP, AC027644.3, GMPS, RBM14-RBM4, ROR1-AS1, CREB1, EFHD1, BCL2L1, SLC49A3, RDXP1,
MIR5683, KIAA0319, RNF112, KHDC4, AC005863.1, CSRNP3, AC009097.4, TIMM21, SYCP2L, LSG1, RUNDC1, WDR86-AS1, GTF3C6, MYO9B, SRSF5, VARS1, AC100827.4, RUVBL1, RNF150, SCAMP1-AS1, PRDM16, REXO4, APMAP, INTS11, TBC1D23,
DPAGT1, LNP1, MAP7, HMGN1, DAND5, MEIOC, ANO8, GFM2, NTRK2, AL590867.1, CDKL4, PCCA, ZSCAN16-AS1, TOE1, TRAJ31, CHIT1, CHST3, HIF3A, ENSG00000258790, INSL6, ENSG00000258636, PFKFB3, TK2, KMT5B, LINC02691,
BCR, CGB7, OSBPL8, COX10, DYNC2I2, AC016737.2, KARS1, MMP10, LINC00426, IL5RA, CEP131, AC023632.6, USP32, DEGS2, MAGED2, PCF11, LOC105371062, AC131235.3, TCEANC2, PRPF31, ENSG00000259753, BUD31, ENSG00000182912, ARHGAP12, PCP4L1,
MST1, NEMF, ENSG00000233396, RNY4, MEA1, TFAP4, PLPBP, VRK1, RNU1-32P, RSAD1, GPC2, TXNRD1, ADIPOR2, MIR4519, GLYATL1-AS1, RNU2-63P, LONRF1, IL1RAPL2, PSORS1C1, UQCR11, AL356488.2, PDE2A, BNIP1, CFAP299, TBX5-AS1,
NFIB, AL139120.1, TBC1D2B, DOCK3, ITSN1, AL132642.1, AKIP1, GBA1, TBX5, ENSG00000233492, RRP1, CHRNB4, BLTP3B-DT, FABP3, AC016027.1, ARHGAP27, AL109811.4, ILF3, SPTSSA, ENSG00000273184, DCTN6, PYROXD1, ZNF419, ITPKC, ADD1,
SERPINB10, MDM4, SLC28A2-AS1, SRRT, ARMH1, TMEM121, ENSG00000235182, TUBA1B, SAAL1, ENSG00000261427, HNF4G, AIDA, ENSG00000266929, SNRPF-DT, AC009779.5, ENSG00000219993, LDLRAD3, LRRC4C, ENSG00000261717, AL392046.1, LOC105375483, EEFSEC, PRKCQ-AS1, PARD3, ENSG00000250900,
SAYSD1, MAPKAPK5-AS1, LOC124900339, NMNAT2, MED22, TMPRSS9, LOC124903931, PIGH, PTBP3, CABYR, NPRL3, S100A10, HERC3, CTDSP2, ENSG00000223734, RPS25, SUN2, CCNC, HSPA8, PCDH15, BMP7, TXN2, SCOC, NDUFAF5, C1orf53,
RANBP3, DNAJC24, SNORD49A, LTO1, SNORD13, PTGER1, PCGF3-AS1, ENSG00000259080, TTC12-DT, NEURL2, STKLD1, TAPT1, ZNF254, ELAVL1, ENSG00000267676, MIR2113HG, ARID5A, XPNPEP1, MEPCE, PLBD1-AS1, HEXIM2-AS2, DNAJA1, CORO7-PAM16, ALYREF, HSPA5,
ZNF335, ZDHHC6, DEDD, TMEM9B, PTH2R, ENSG00000253653, CCDC34, BZW1, ENSG00000273297, TUBA1A, RGL2, KMT5C, KCTD1, ENSG00000225864, SLC9A6, MGAT5B, MICU1, TXNDC12, RPL22L1, TRAJ44, DIPK2A, OGFR, RAB37, KRT23, TBC1D19,
LSM7, LINC01586, ACLY, POLR2I, ZNF527, TRIAP1, FOSB, LOC400622, RAD54L, JMJD8, ENSG00000223815, PNPT1, MIR577, MAJIN, SOX10, LINC02068, FOCAD-AS1, MYO6, TACC2, UBE2D4, CPNE2, MYT1L, UFD1, WASL, MAFB,
PGLS-DT, XPOTP1, CDH9, CLDN7, CDHR3, NXT1, LYRM4, AVPI1, ZNF226, ENSG00000257953, CARD8, ZNF627, AEN, CRYM, RBAK-RBAKDN, ISG15, ZNF789, TTLL9, PPP1R37, KY, AC004156.1, ABCF2P1, SERPINA7, RPL23AP18, ROR2,
PLK2, POLM, WDR87, POLQ, EML2, LOC124902923, COX7A2L, SPRING1, CCDC88B, PXT1, SKA3, SHROOM1, AC027801.1, ENSG00000244561, MTA3, ZNF786, TNFRSF1A, ENSG00000263307, LEKR1, OR8Q1P, LOC102723971, AXIN2, EPB41L1, HDGFL3, ATP13A3,
ENSG00000225234, EIF4E3, CHRNA7, SEPTIN2, PEDS1-UBE2V1, TKFC, POLE2, ENSG00000215447, KNSTRN, HINT3, CHRNA1, ENSG00000231170, TOP1, PRRT2, LYSMD3, LOC105376805, RPL6P30, KIFC1, ZNF302, YIPF2, ZW10, GRIA2, PPP1R16B, DESI1, PSKH2,
AC003991.1, SRPK1, HCN1, EOLA2, PLA2G12A, MYLIP, DIAPH1-AS1, PRRC2C, RND1, RBM6, LSR, PRKCQ, TASOR, TRAC, RNPC3, RN7SL784P, RFTN1, AP000864.1, RAB4A-AS1, ENSG00000226386, ARHGAP44, SSR1, ENSG00000235035, BRD8, NAA16,
LINC02931, C1GALT1C1L, MIR4787, XKR9, UTP11, DHFR, PCSK7, ENSG00000241383, ENSG00000256591, SREK1IP1, MCF2L, PIGN, ENSG00000224616, NUBPL, PLEKHA5, MPPE1, GPR107, ZNF605, STARD6, SYCE1L, ICE2P2, DDB1, SNHG4, TBC1D16, ZNF551,
SIAH3, ENSG00000249216, TLE2, FARP2, ENSG00000257135, FAM89B, AF111169.2, SDC1, MKRN1, ENSG00000267640, IRF8, DEUP1, CARS1, PTPN6, EBLN3P, PROC, ENSG00000272556, PEX26, SGMS1, NMRK2, MAST1, CCDC142, CATSPERD, PDXDC1, MMUT,
SLMAP, VPS11, FKBP1A, SLC35F3, IFNLR1, LINC00632, RPL27A, C3orf85, MRPL17, H2BC12, MTA2, ENSG00000233483, LOC105372295, DCP2, AC108448.1, CALB1, SNTG2, SNRPA, IGFLR1, AC005332.1, TM7SF2, ENSG00000268107, LATS2, ENSG00000250529, ALDH1A3,
C1orf87, LINC00605, CRIPTO, ENSG00000250299, SPTSSB, GBX2, ELFN1, NOP10, ZNF619, AMOTL2, ZNF23, AC006449.6, TMEM106A, ZNF234, LINC03100, ENSG00000243024, HSPB6, RARB, ERC2, RHCG, MTCO1P20, MAFG, ENSG00000267751, COL9A3, CSMD2-AS1,
PHYHIP, LAG3, ZNF791, DNAJC7, JARID2-AS1, PZP, CAPSL, ENSG00000203546, UBE2G2, MIR3155A, MTCO3P12, CENPQ, ENSG00000202360, TAB1, NLGN1, LFNG, MIR4505, ABCB1, APOBEC3C, L3MBTL4, SPCS2, HIVEP3, CARNMT1, NALT1, SCP2,
ENSG00000272525, FAUP4, PUM3, DTD2, DENND1B, SYNCRIP, MFGE8, TPRX1, TAX1BP3, DCTN6-DT, FNDC3B, ASGR1, TRAJ47, NEDD9, AKAP10, MBIP, H4C11, AL138760.1, PRRT1, MTDH, TRDN, RBM4B, IGF1R, CRTAP, PSD2-AS1,
POLD3, RABGAP1, TAF1C, PGK1, BMP8A, TRBJ2-1, ENSG00000276302, CUL4A, CNOT11, ENSG00000203804, AC108868.2, LINC01152, PSMD2, RN7SKP247, RIOK2, PPAN-P2RY11, METTL2A, CACNA1D, ZFP42, OLFM2, BCAM, PATL1, DLG5, MCM2, MTMR4,
CLTC, NEK2-DT, DNAJB1, CES2, ACADM, NLE1, MZB1, RPL34, ENSG00000249898, AC092279.1, HJV, ENSG00000275646, AC005906.2, THAP8, NECTIN1, AC004584.1, VPS33B-DT, ARMH4, ZNF354C, BATF2, MRPL38, SMARCA5, ACTR3, SNORA26, AC008572.1,
MOBP, SNORD48, NELL2, COL5A2, RPS3A, AC020656.1, TRBJ2-2P, LINC01471, RGS6, AL121890.5, AMIGO2, PCIF1, G6PD, ELOB, ISYNA1, NRDE2, UBE2V1, RAB30, CISTR, CAPN1-AS1, DBI, LIN7C, TLE1, REPIN1, FAR2-AS1,
GGCTP1, C1S, WDR45, TMEM242, PLEKHF1, SH3GLB1, KIFC3, MSANTD3, ETNK1-DT, ETV4, COSMOC, APTR, STEAP1, PSPC1, LDAF1, INO80, GNA14, RND2, PARP1, KCNC2, TMEM179B, LOC100131041, FAM222B, C1GALT1, DNAJC27,
NOP35P1, PMEPA1, SNHG11, EXOSC9, RBM42, FEN1, RSPH4A, CD99, AC005523.1, PRKD3-DT, IQCB1, TAP2, TICAM1, ATP6V0D1-DT, COMTD1, COPS5, RSL1D1, DDX23, ATG5, GRIN2A, PECR, AIG1P1, DHCR7-DT, BBS4, GAS2L3,
IRF1, LMO4, CAPG, CHST15, BORCS7, ENSG00000196605, NR2F2-AS1, KHSRP, ABCA17P, ENSG00000225506, KPNA4, SNHG3, RPL36, IGSF8, COQ3, SRP14, TRAF3IP2-AS1, SPHK1, TMEM230, IVNS1ABP, RNH1, RACK1, PRDM5, POM121C, NSA2,
HSPE1-MOB4, ENSG00000228323, MAPK15, C17orf75, MED26, ADH6, TOR1AIP1, CDH11, ENSG00000179038, AL691482.3, MIR7853, ENSG00000228624, SAR1A, GLG1, SCUBE1, CNOT8, PHF11, ALDH1A2, CD40, ZKSCAN7, SPEN, CYB561D1, NDUFAF1, ENSG00000270516, MFNG,
PATJ, RIMS1, AL034428.1, RTCA, LINC02524, ANGPTL4, CCDC25, LINC00910, HMGN1P32, NOLC1, TRAF1, TRMT1, MIR4473, NDUFV3, ENSG00000274430, KBTBD4, ENSG00000258446, AL451085.1, ME3, ENSG00000247570, ACSL3, MIR3143, EHD3, ELOC, NDN,
BANP, CBR3-AS1, ENSG00000227813, EMSY, TM9SF2, RAD9B, SLC6A2, TMEM203, NUDT22, CD37, TOMM22, NCK1-DT, RHOH, TSPAN14, MSC, MRPL33, DNAI4, PRDM2, ST18, NCAM1, ENSG00000260924, KAT2A, RASSF2, RANBP9, ZNF490,
RFX1, ENSG00000249378, POLR2LP1, ENSG00000237298, RIPK2, HNRNPUL2-BSCL2, AL592071.1, GPR158, LINC03122, SPATS2L, MCL1, CYB5D1, ZDHHC5, DOCK2, RAB11FIP4, MYO18A, ENSG00000251445, ENSG00000272741, TOMM6, SLC25A6, AC020978.4, RMI1, LYPD6B, ROCK2, HOXC5,
LARP1, XRCC1, BAP1, AFDN, ZNF782, GEMIN6, CPSF4L, ENSG00000245958, CCDC88C, LINC01409, AC025465.3, TMEM79, ENSG00000267179, PRKG2, SPG11, F2RL1, AC121764.1, CAMKK2, SHROOM4, LOC105374042, CHST12, GABPB2, CCNJL, SMG6, PGM3,
MYO5B, NUBP1, TAMALIN, IZUMO1, FSD1L, MIR5700, NHLRC1, NAT14, MCAT, PNP, MRPL54, ENSG00000268186, TMEM127, TTYH3, GSTM3, TPH2, MTHFD1, AC009654.1, LINC01038, SCGB2A1, STEAP2, H2BC11, FAM227A, TCF3, IFT74,
AL356441.1, TMEM263-DT, TP53I3, ENSG00000271855, TAF1, C2CD2, AC242988.1, AC017116.1, NSMCE4A, AC093620.1, KLHL28, FBXO30, ENSG00000188365, FAM111B, BNC2, MRPS12, RAB39B, HIPK1, NQO1, ENSG00000279357, MICALL1, SLC29A3, AC115622.1, ANKRD65, GLCE,
EMC1, PWP1, ATXN2-AS, TERC, INPP5A, DNAJC9-AS1, AC114956.3, ZC3H4, FEM1A, KCTD21-AS1, VARS2, FEZ2, CMPK2, TRMU, GULP1, INTU, ENSG00000267653, TUBGCP4, TSC22D2, ENSG00000273674, ASPHD2, AL121985.1, ZFR, EXOSC6, CTNNBIP1,
SLC9A5, HSPBAP1, METTL18, CDK2AP1, RPEL1, DCTD, LINC02321, CLCN7, ENSG00000231802, DCUN1D4, ZBTB35, WDR26, TENT5A, DYNC1LI1, AC087388.1, TBCEL, ARPC4-TTLL3, ENSG00000184012, RPRD2, SNX8, ZFAS1, RMDN3, SRFBP1, HEMK2, GAN,
ZNF639, HNF1A-AS1, EFS, OMA1, RPS15A, DPP9, ARHGEF1, RPL35, INKA2-AS1, MOV10, SUGT1-DT, ENSG00000270607, SERPINE2, FAM218A, CLP1, IFT43, TFE3, NEK3, WDR5, ABLIM2, LMCD1, MS4A6E, RBM43, AL008635.1, RNA5SP498,
TNS2, AC008403.3, LAMC2, ENSG00000267059, FBLN1, MFN1, ADAM22, U47924.2, C20orf204, CSH2, ROBO1, AL390866.1, NLRX1, DCP1A, NRSN2-AS1, MIR9-1HG, C10orf90, DNAAF8, CAMKK1, ARHGAP9, EZH2, PSD, RBCK1, H2BC2P, TM2D1,
CCL2, MOK, STC2, COL2A1, ZNF407, LZTS1-AS1, GRK2, SLC12A5, TRIM39, KLKB1, SBDS, ENSG00000233270, CARHSP1, ATP13A1, CREM, PSMD7, ENSG00000271443, ZNF334, NID2, TSPAN15, STK32A, ENSG00000253496, ZNF518A, RAB3IL1, ZNF304,
ENSG00000236352, NFX1, SH3RF2, PCNP, ARL6, FAM120C, PIK3R3, FAM131A, NR1D1, ALDH6A1, DAD1, TTC28, PTP4A2, MRPS34, LRRTM4, ENSG00000253379, AL133467.2, AL031665.2, ZNF92, PINLYP, ENSG00000267422, ORMDL2, DUSP6, PEX7, ZUP1,
NRBP1, COA7, RNU4-2, PHLDB1, PRELID3A, PPP4R3B, PLCB4, RNF213, GAD1, PROCR, PET100, MCU, RALA, CD2AP, CHTF8, WDR33, ZNF25, AC097487.1, PSMG1, PRND, GATD1-DT, GPN3, FDXR, TCF7L1-IT1, CD74,
TIGIT, JAK2, GPRIN2, F2, ZBED5-AS1, CORO7, SEC1P, FRMD5, TRMT2A, MILIP, SDC4, TMEM255B, ENSG00000280734, NCK1, ZBED5, ENSG00000174840, ZMYM6, BTBD18, SEMA4B, RNA5SP75, ENSG00000229671, SCFD2, RALGAPA1, ENSG00000198106, ARMC8,
AL160291.1, SNX10, ARL14EPL, RBPMS2, USP33, PABIR3, DLL3, NEK1, C1orf50, LINC02644, CASP10, STAG3L4, DENND4C, ENSG00000243501, TMEM167B-DT, MIR548F2, SLC60A2-DT, RN7SL736P, TAF6, RNF8, LINC01603, CCDC191, ZFYVE19, CCNT2, HIVEP1,
WWTR1, BCAS2, ANKIB1, GPM6A, EPN1, FBXO3, ENSG00000248121, HMGN3, MIR4525, LSM2, GTF2IP12, CACNG5, CDK2, RPS5, SLC5A2, RPS6KA2, ISY1, CLCN6, ELN, NDC1, CENPV, NOP53, MRO, AL157888.1, COMMD7,
GPR155, DUTP3, ENSG00000254860, REST, MSRA, MEGF8, PIP5K1B, LTBP2, BRCA1, MAP4, SARNP, ENSG00000258539, MICOS10, RTN3, AL049555.1, ENSG00000270604, LRRC23, PTHLH, NPHP3, PCMT1, CLYBL, STOX2, UBE4A, APEH, TRIM37,
ORMDL1, AL157813.1, HIRA, SAR1B, MVB12A, TFIP11, HSPA5-DT, ENSG00000235501, PMF1, ENSG00000269921, XAB2, ENSG00000256073, PAIP1, LINC02165, TEX35, MIR302D, SMPDL3B, ITPRID1, TMEM98, MT-ND5, PCDHGA10, CACYBP, KLHL9, C10orf88, BDH1,
PIGQ, LOC124905119, LRRC43, LINC03014, TRIR, PTPRE, PDCD10, TMED1, ZNF557, AC020900.1, ENSG00000254610, SLFN12L, RMRP, KIAA0319L, ENSG00000214796, ENSG00000228933, ENSG00000257723, DIAPH1, ATG2B, JKAMP, LBH, ATRN, KANSL2, RNA5SP304, ENSG00000270433,
COX10-DT, GPR39, MATK, KBTBD7, THUMPD3-AS1, PCOLCE, SACM1L, UBA52, ENSG00000279306, SLC9A1, ZDHHC8BP, ARHGAP40, WDFY1, ENSG00000235280, LOC105377543, SLC39A8, AKAP3, CDCA2, H3C10, NOX3, DENND6B, TFPT, MYO10, GTPBP6, TAPT1-AS1,
CYP1B1-AS1, ST7-OT4, LYPD3, LOC100419928, RNVU1-4, RPL9, CFDP1, EIF2A, ATG10, SP1, PYCR2, ENSG00000272205, ESR2, SYNGAP1, SLC39A1, NGFR, ANKRD10, ENSG00000279708, C12orf57, ADCY1, USPL1, ENSG00000272523, NUP93-DT, LZTS3, SPAG9,
ENSG00000218537, NFE2L1, PPARGC1A, WDSUB1, SNRPD1, CACNA2D1, ZNF331, METTL6, RPSA, P4HTM, ENSG00000217801, BCL3, RFX7, GGH, PTRHD1, TRGV1, CD248, GART, AGBL5-AS1, PRDM11, ACHE, ZBTB45, TRBV6-1, PFDN1, NPRL2,
SURF4, ELL2, AC011700.1, SBNO2, SPATA20, RLIM, ENSG00000171570, CENPS-CORT, LIPT2-AS1, QRICH1, AC106795.5, ENSG00000282278, TRIT1, CCDC172, SRM, DUSP1, AC092720.1, RNU6-384P, ENSG00000230515, HAR1B, AC073508.3, CFAP97, LY6K, LRRC37A5P, UHRF2,
MACROH2A1, SOX5, TMEM134, POU2F2, ENSG00000244619, EFHC1, NFYC, MAN1A2, ENSG00000255234, ENSG00000279886, ANAPC16, EHMT1, SFPQ, LINC00574, CCDC107, DXO, OGFRL1, MYO5A, PDYN-AS1, AP3M1, HIRIP3, LINC01962, ENSG00000225046, NR6A1, CNIH1,
SALRNA3, PDZD7, DNAAF4-CCPG1, PIPOX, ENSG00000245910, ENSG00000231770, ENSG00000273596, ANP32B, CCDC15, ZNF793, PPIG, ZNF649, ELF1, ZFAND1, TYMS, BAG3, UMAD1, NKIRAS1, RFX8, DPH7, ECHDC2, HISLA, EIF2B3, ARID4B, ENSG00000226668,
BAHD1, LMO7, C8G, PNISR, ENSG00000255054, AC013724.1, RRM2B, ECE2, DMAP1, LINC00240, TMEM35B, DNAJB6, NCKAP5L, LEPR, PPFIA3, SLC25A38, CAPN2, PRSS48, DNM3, AC068790.6, CYB561D2, SLC1A5, ENSG00000272104, DNAH1, ANGPT1,
RSF1, ENSG00000281641, MIR7977, LYPLAL1-DT, ARHGEF19, TPD52, LMNB1-DT, GLYATL1, ZNF436-AS1, H2AC2P, LOC101927468, COBL, ENSG00000234008, PNN, FHOD3, AP005329.3, KLHL18, ANXA3, ENSG00000249519, CRELD1, SPTB, PSMD13, ZNF276, LOC105370061, COMMD3-BMI1,
RNVU1-31, POLR2J4, CHST10, SH3BP2, CAMK2D, MIOS, ZNF337, DLGAP5, SLC29A2, SLCO5A1, MDGA1, EGR3, ZBTB40, DET1, METTL1, Metazoa_SRP, SLC7A8, AC093152.1, TRAV5, ZNF892, KIAA1191, ENSG00000251271, BUD13-DT, KCTD5, GLUL,
FKBP15, ENSG00000249740, C3orf62, IL23A, DTNB, FYN, PRPF8, PNPLA5, OSBPL1A, AF111167.1, GPRC5C, SLF2, CYC1, VCF2, FYRD1, MIR520C, ALDH16A1, USP44, RNF217, SQLE-DT, ARSJ, ENSG00000249421, GLRA3, AC012313.9, ENSG00000273015,
PHRF1, ENSG00000269476, SURF6, SHANK2, PATZ1, HM13, ENSG00000254010, CSMD1, SORL1-AS1, INO80E, CSNK1E, DPH1, ALDH18A1, GGNBP2, ISG20, ENSG00000158747, RIMKLB, ENSG00000226756, PAK5, MAVS, UBE2L5, CSTB, IFNGR1, ASCC2, RNA5SP283,
MAF, PCGEM1, GAL3ST4, ANTXR2, GTF2H3, GHRHR, ABCA4, ANKRD36B, ENSG00000233190, GIPC2, MAP4K1, AC135050.1, OPHN1, MIR4438, PLEKHH1, MTBP, MRPL13, CPEB4, C1QBP, HARS2, ZSCAN9, AHSA2P, CASP8, DENND2A, SFSWAP,
FBN2, METAP1, EME1, DSCC1, ZSWIM6, NF1, RSKR, TUT4, NFS1, C1orf220, RAB11A, MECOM, DHRS12, HEATR5A, INTS9, ENSG00000235944, DNA2, KBTBD11-AS1, SLC37A3, ENSG00000263482, ZMYM1, CASKIN2, ARF5, AP001062.2, PAPPA,
CFAP100, LINC02716, ZNF417, MRTFB, CHFR, MIR759, PANK3, TSKU-AS1, HCFC1R1, NAA30, AC095059.1, CRADD, ENSG00000245059, IGDCC4, BMPER, KPNA5, CHTF18, TECPR2, LINC00620, RAD54B, CDK5R1, NINJ2-AS1, GPR19, ZNF569, CHEK1,
NCBP2AS2, MALAT1, RHBDD3, CUL9, MT-CYB, POGLUT2, RNA5SP207, ZNF217, ENSG00000275386, DPPA4, ACACA, TAF2, STMN1, BFSP1, AKAP1, ENSG00000231933, SUGP1, MIR4515, TMEM131L, DUT, TSTD1, BMP8B, ENSG00000280266, ABHD18, LMAN2L,
TBX6, HSPA9, FNDC1-AS1, ARL5A, MIR4733, CDH3-AS1, CDH23, LLPH-DT, ATXN7L1, DEDD2, SNHG15, NFAT5, AC012506.2, ZNF620, ERGIC3, TAF4B, ENSG00000256164, FUZ, METTL5, RFX4, RELCH, GPX8, AL590822.1, LRRC36, RPL7A,
AC007950.2, ANK3, FGD6, RNU5E-1, PAK3, THUMPD3, ENSG00000277013, ENSG00000220347, RAB3GAP1, EAPP, BDP1, RRN3, YPEL1, DTNA, EPB41, DDX19A-DT, ARHGEF39, RAD51AP1, C1orf210, TGM6, TP53BP2, TUBGCP6, FCF1, CDK1, SESN2,
SHARPIN, EFTUD2, PINK1, RAB11B-AS1, TRPT1, GPATCH2, PARL, TXNRD2, AC010976.1, CAPN12, MUTYH, AL049874.3, RRM2, AL592424.1, FHAD1, AMPD2, RELL1, GABRP, ENSG00000259066, PPP1R13L, RN7SKP61, UPK1B, B3GALT5-AS1, AL135905.1, YY1,
GABRA5, ENSG00000278893, PCBP4, MICAL2, PLK4, FBLIM1, SFXN2, PICALM, ENSG00000180071, SLC25A3, AC006960.3, ABCC12, FANCI, ENSG00000225935, SRRM4, EIF4A3, DAAM2, POT1, AC011005.4, HAAO, LRRC37A6P, SEL1L3, SFT2D1, AL355482.1, LPIN1,
PRR5L, WIF1, LDC1P, NAXD, SH2B3, PDE7A, GABPA, ENSG00000197912, TMEM108, SGTA, AAAS, IGDCC3, ENSG00000206120, AC016257.1, SCRN3, ATP8B5P, SEMA5A, AP005202.1, MAP2K6, WDFY3-AS2, JAKMIP2-AS1, ACTG1, APOL2, NAT1, TLCD4-RWDD3,
LINC02200, ARHGEF7, PSMB6, CYP20A1, UBE2J2, SLC25A42, UBE2V1P4, COPS7B, NADK, THUMPD2, RAB36, UGGT1, TMEM63A, SGMS2, MPI, ENSG00000270316, SOCS2-AS1, NRP2, UNC79, PRKG1, COQ7, ATP11C, EGILA, TIRAP, ENSG00000272282,
CEPT1, TSPAN12, ENSG00000249593, ENSG00000223653, LINC01923, MOB4, AP001412.1, EIF5A2, LRBA, TTC1, FXYD6, NGEF, ENSG00000227163, ENSG00000239254, EIF5A, ZNF101, RC3H2, GPR35, ENSG00000004866, FBXO44, LINC02950, DDAH1, GNG8, MDC1, ZFYVE27,
PSMA6, SLC39A11, KLHL21, RAI1, ZNF143, ROBO3, WDR43, ENSG00000237166, MED14, CFAP57, PHF7, ADGRA3, AC009446.1, TYW5, GHET1, GOLPH3, ETV1, CST9, ATF1, KATNB1, PHPT1, MCRS1, EIF3D, DZANK1, DOCK5,
GET3, ENG, PDIA5, ANKUB1, IER5L, SLAIN2, ENSG00000225039, S100A2, DCAF12, ENSG00000186047, SBK2, AC243829.1, SMAD5, POP4, COG6, SNRPG, ZNRD2, ADAT2, UPF1, ENSG00000276718, RPS20P33, FKBP7, BLTP3A, SLC4A8, ENSG00000239944,
SNAPC4, LARGE1, CCDC175, ENSG00000255236, SEPHS2, HDAC5, HMGXB3, MKLN1-AS, CCDC138
